Gene list: TG(15:0/22:2(13Z,16Z)/20:4(5Z,8Z,11Z,14Z))
Species: Homo sapiens
Database: Harmonizome dataset HMDB Metabolites of Enzymes
Link: http://www.hmdb.ca/metabolites/HMDB43558
Set type: metabolite
Association: protein-metabolite associations by manual literature curation
Measurement: association by literature curation

Genes (34):
LIPC, DGAT2, LIPE, SLC27A1, P4HB, MGLL, CES1, APOA4, APOB, PNLIPRP2, CPT1B, LIPG, MTTP, MOGAT2, LIPA, CPT2, DGAT1, APOE, CPT1A, APOA5, MOGAT1, PNPLA4, LIPF, APOA1, APOC3,
MOGAT3, PNLIPRP1, LPL, CEL, CETP, PLB1, PNPLA3, PNLIP, CD36
